Phenotype: Muscle spasm
Species: Homo sapiens
Database: Human Phenotype Ontology gene annotations
Description: Sudden and involuntary contractions of one or more muscles.
Identifier: HP:0003394
Synonyms: Muscle cramps; Muscle spasms
Parent terms: is a Abnormal muscle physiology
Child terms with annotated genes: Cold-induced muscle cramps (7); Exercise-induced muscle cramps (17); Intermittent painful muscle spasms (4)

Genes with this phenotype in their diseases (173):
- ABCB6 (ATP binding cassette subfamily B member 6 (LAN blood group)): familial pseudohyperkalemia (OMIM:609153)
- ACADM: Medium chain acyl-CoA dehydrogenase deficiency (ORPHA:42, occasional)
- ACADVL: Very long chain acyl-CoA dehydrogenase deficiency (ORPHA:26793, very rare)
- ALDH18A1: Autosomal dominant spastic paraplegia type 9A (ORPHA:447753, occasional)
- ALDH4A1: Hyperprolinemia type 2 (ORPHA:79101, frequent)
- ALG14: Congenital myasthenic syndrome with glycosylation defect (ORPHA:353327, occasional)
- ALG2: Congenital myasthenic syndrome with glycosylation defect (ORPHA:353327, occasional)
- AMPD1 (adenosine monophosphate deaminase 1): Adenosine monophosphate deaminase deficiency (ORPHA:45, very frequent)
- AMPD3: Adenosine monophosphate deaminase deficiency (ORPHA:45, very frequent)
- ANG: Amyotrophic lateral sclerosis (ORPHA:803, frequent)
- ANXA11: Amyotrophic lateral sclerosis (ORPHA:803, frequent)
- AR: Kennedy disease (OMIM:313200)
- ARHGAP19: Charcot-Marie-Tooth disease type 2KK (OMIM:621466, 1/1)
- ATP1A1: Charcot-Marie-tooth disease, axonal, type 2DD (OMIM:618036)
- ATXN1: spinocerebellar ataxia type 1 (OMIM:164400, 3/5)
- ATXN2: Spinocerebellar ataxia type 2 (ORPHA:98756, frequent); Amyotrophic lateral sclerosis (ORPHA:803, frequent)
- ATXN3: Machado-Joseph disease (OMIM:109150); Machado-Joseph disease type 1 (ORPHA:276238, occasional); Machado-Joseph disease type 3 (ORPHA:276244, occasional); 1 more
- BAG3 (BAG cochaperone 3): autosomal dominant distal hereditary motor neuronopathy 15 (OMIM:621094, 1/5)
- CACNA1S: Hypokalemic periodic paralysis (ORPHA:681, occasional); Thyrotoxic periodic paralysis (ORPHA:79102, frequent)
- CADM3: Charcot-Marie-Tooth disease, axonal, type 2FF (OMIM:619519, 1/4)
- CARMIL2: severe combined immunodeficiency due to CARMIL2 deficiency (OMIM:618131, 3/4)
- CASQ1: myopathy due to calsequestrin and SERCA1 protein overload (OMIM:616231, 4/10); Tubular aggregate myopathy (ORPHA:2593, very frequent)
- CASR: autosomal dominant hypocalcemia 1 (OMIM:601198, 7/7)
- CAV3: isolated elevated serum creatine phosphokinase levels (OMIM:123320)
- CCNF: Amyotrophic lateral sclerosis (ORPHA:803, frequent)
- CFAP410 (cilia and flagella associated protein 410): Amyotrophic lateral sclerosis (ORPHA:803, frequent)
- CHCHD10: lower motor neuron syndrome with late-adult onset (OMIM:615048, 5/5); Amyotrophic lateral sclerosis (ORPHA:803, frequent)
- CHMP2B: Amyotrophic lateral sclerosis (ORPHA:803, frequent)
- CHRNE: congenital myasthenic syndrome 4C (OMIM:608931)
- CLCN1: Thomsen and Becker disease (ORPHA:614, occasional)
- CLCNKB: Gitelman syndrome (ORPHA:358, occasional)
- CMPK2: Bilateral striopallidodentate calcinosis (ORPHA:1980, occasional)
- COL1A1: Classical Ehlers-Danlos syndrome (ORPHA:287, frequent)
- COL4A1: HANAC syndrome (ORPHA:73229, very frequent); autosomal dominant familial hematuria-retinal arteriolar tortuosity-contractures syndrome (OMIM:611773, 14/14)
- COL5A1: Classical Ehlers-Danlos syndrome (ORPHA:287, frequent)
- COL5A2 (collagen type V alpha 2 chain): Classical Ehlers-Danlos syndrome (ORPHA:287, frequent)
- CPT2: Carnitine palmitoyl transferase II deficiency, myopathic form (ORPHA:228302, occasional); Late-Onset Carnitine Palmitoyltransferase II Deficiency (OMIM:255110)
- CRPPA (CDP-L-ribitol pyrophosphorylase A): Congenital muscular dystrophy without intellectual disability (ORPHA:370980, frequent)
- CYP17A1: Congenital adrenal hyperplasia due to 17-alpha-hydroxylase deficiency (ORPHA:90793, occasional)
- DAO: Amyotrophic lateral sclerosis (ORPHA:803, frequent)
- DCTN1: Amyotrophic lateral sclerosis (ORPHA:803, frequent); amyotrophic lateral sclerosis type 1 (OMIM:105400)
- DGUOK: Adult-onset multiple mitochondrial DNA deletion syndrome due to DGUOK deficiency (ORPHA:329314, occasional)
- DLD: Pyruvate dehydrogenase E3 deficiency (ORPHA:2394, occasional)
- DMD (dystrophin): Becker muscular dystrophy (ORPHA:98895, frequent); Symptomatic form of muscular dystrophy of Duchenne and Becker in female carriers (ORPHA:206546, occasional)
- DNA2: DNA2-related mitochondrial DNA deletion syndrome (ORPHA:352470, frequent); mitochondrial DNA deletion syndrome with progressive myopathy (OMIM:615156, 1/4)
- DNAJC13: Hereditary late-onset Parkinson disease (ORPHA:411602, occasional)
- DNAJC6: Young-onset Parkinson disease (ORPHA:2828, occasional)
- DOK7: congenital myasthenic syndrome 10 (OMIM:254300)
- DPAGT1: Congenital myasthenic syndrome with glycosylation defect (ORPHA:353327, occasional)
- EIF4G1: Hereditary late-onset Parkinson disease (ORPHA:411602, occasional)
- ERBB4: Amyotrophic lateral sclerosis (ORPHA:803, frequent)
- FBXO38: neuronopathy, distal hereditary motor, type 2D (OMIM:615575)
- FDX2: mitochondrial myopathy, episodic, with optic atrophy and reversible leukoencephalopathy (OMIM:251900, 1/1)
- FIG4: Amyotrophic lateral sclerosis (ORPHA:803, frequent)
- FKRP: autosomal recessive limb-girdle muscular dystrophy type 2I (OMIM:607155); muscular dystrophy-dystroglycanopathy type B5 (OMIM:606612); Congenital muscular dystrophy without intellectual disability (ORPHA:370980, frequent)
- FKTN: Congenital muscular dystrophy without intellectual disability (ORPHA:370980, frequent)
- FLVCR1: Posterior column ataxia-retinitis pigmentosa syndrome (ORPHA:88628, occasional)
- FUS: Amyotrophic lateral sclerosis (ORPHA:803, frequent)
- FXN: Friedreich ataxia (ORPHA:95, frequent)
- GABRA3: Thyrotoxic periodic paralysis (ORPHA:79102, frequent)
- GALC: Infantile Krabbe disease (ORPHA:206436, occasional)
- GBA1: Hereditary late-onset Parkinson disease (ORPHA:411602, occasional)
- GBE1: adult polyglucosan body disease (OMIM:263570, 1/7)
- GBF1: Charcot-Marie-Tooth Disease, axonal, type 2GG (OMIM:606483)
- GFM2: Combined oxidative phosphorylation defect type 39 (ORPHA:565624, occasional)
- GFPT1: congenital myasthenic syndrome 4C (OMIM:608931); Congenital myasthenic syndrome with glycosylation defect (ORPHA:353327, occasional); congenital myasthenic syndrome 12 (OMIM:610542)
- GIGYF2: Hereditary late-onset Parkinson disease (ORPHA:411602, occasional)
- GLA: Fabry disease (OMIM:301500)
- GLE1: Amyotrophic lateral sclerosis (ORPHA:803, frequent)
- GLT8D1: Amyotrophic lateral sclerosis (ORPHA:803, frequent)
- GMPPB: Congenital myasthenic syndrome with glycosylation defect (ORPHA:353327, occasional); GMPPB-related limb-girdle muscular dystrophy R19 (ORPHA:363623, occasional)
- GNA11: autosomal dominant hypocalcemia 2 (OMIM:615361, 1/2)
- GNAS: Pseudohypoparathyroidism type 1B (ORPHA:94089, occasional); Pseudohypoparathyroidism type 1A (ORPHA:79443, occasional); Pseudohypoparathyroidism type 1C (ORPHA:79444, occasional)
- HADHA: Mitochondrial trifunctional protein deficiency (ORPHA:746, frequent); mitochondrial trifunctional protein deficiency 1 (OMIM:609015, 5/15)
- HADHB: Mitochondrial trifunctional protein deficiency (ORPHA:746, frequent)
- HEXB: Sandhoff disease, adult form (ORPHA:309169, occasional)
- HHAT: chondrodysplasia-pseudohermaphroditism syndrome (OMIM:600092, 1/2)
- HINT1: Gamstorp-Wohlfart syndrome (OMIM:137200)
- HNRNPA1: Amyotrophic lateral sclerosis (ORPHA:803, frequent)
- HPDL: spastic paraplegia 83, autosomal recessive (OMIM:619027, 3/5)
- HSPB1: Charcot-Marie-Tooth disease axonal type 2F (OMIM:606595, 1/7)
- HSPB8: myopathy, myofibrillar, 13, with rimmed vacuoles (OMIM:621078, 1/1)
- HTRA2: Young-onset Parkinson disease (ORPHA:2828, occasional)
- ISCU: hereditary myopathy with lactic acidosis due to ISCU deficiency (OMIM:255125)
- JAM2: Bilateral striopallidodentate calcinosis (ORPHA:1980, occasional)
- KCNA1: Episodic ataxia type 1 (ORPHA:37612, frequent)
- KCNE3: Hypokalemic periodic paralysis (ORPHA:681, occasional)
- KCNJ1: Bartter disease type 2 (OMIM:241200)
- KCNJ18: Thyrotoxic periodic paralysis (ORPHA:79102, frequent)
- KPNA3: Autosomal dominant spastic paraplegia type 37 (ORPHA:171612, occasional)
- KY (kyphoscoliosis peptidase): Kyphoscoliosis-lateral tongue atrophy-hereditary spastic paraplegia syndrome (ORPHA:496689, frequent)
- LDHA: glycogen storage disease due to lactate dehydrogenase M-subunit deficiency (OMIM:612933)
- LPIN1: Genetic recurrent myoglobinuria (ORPHA:99845, occasional)
- LRP12: oculopharyngodistal myopathy 1 (OMIM:164310, 1/1); Amyotrophic lateral sclerosis (ORPHA:803, frequent)
- LRRK2: Hereditary late-onset Parkinson disease (ORPHA:411602, occasional); Young-onset Parkinson disease (ORPHA:2828, occasional)
- MAP3K20: myopathy, centronuclear, 6, with fiber-type disproportion (OMIM:617760, 1/5)
- MATR3: Amyotrophic lateral sclerosis (ORPHA:803, frequent)
- MFN2: Autosomal dominant Charcot-Marie-Tooth disease type 2A2 (ORPHA:99947, frequent)
- MICU1: proximal myopathy with extrapyramidal signs (OMIM:615673, 4/13)
- MORC2: Charcot-Marie-Tooth disease axonal type 2Z (OMIM:616688); Autosomal dominant Charcot-Marie-Tooth disease type 2Z (ORPHA:466768, occasional)
- MT-ATP6: NARP syndrome (ORPHA:644, frequent)
- MT-CO1: Genetic recurrent myoglobinuria (ORPHA:99845, occasional)
- MT-CO3: Genetic recurrent myoglobinuria (ORPHA:99845, occasional)
- MUSK (muscle associated receptor tyrosine kinase): congenital myasthenic syndrome 4C (OMIM:608931)
- MYORG: Bilateral striopallidodentate calcinosis (ORPHA:1980, occasional)
- NAA60: Bilateral striopallidodentate calcinosis (ORPHA:1980, occasional)
- NEFH: Amyotrophic lateral sclerosis (ORPHA:803, frequent); amyotrophic lateral sclerosis type 1 (OMIM:105400)
- NEFL: Charcot-Marie-Tooth disease type 1F (ORPHA:101085, occasional)
- NEK1: Amyotrophic lateral sclerosis (ORPHA:803, frequent)
- OBSCN: Genetic recurrent myoglobinuria (ORPHA:99845, occasional)
- OPA3: Autosomal dominant optic atrophy and cataract (ORPHA:67036, frequent)
- OPTN: Amyotrophic lateral sclerosis (ORPHA:803, frequent)
- ORAI1: Tubular aggregate myopathy (ORPHA:2593, very frequent)
- PARK7: Young-onset Parkinson disease (ORPHA:2828, occasional)
- PDGFB (platelet derived growth factor subunit B): Bilateral striopallidodentate calcinosis (ORPHA:1980, occasional)
- PDGFRB: Bilateral striopallidodentate calcinosis (ORPHA:1980, occasional)
- PFN1: Amyotrophic lateral sclerosis (ORPHA:803, frequent)
- PGK1: Glycogen storage disease due to phosphoglycerate kinase 1 deficiency (ORPHA:713, frequent)
- PHKA1: Glycogen storage disease due to muscle phosphorylase kinase deficiency (ORPHA:715, occasional)
- PHKA2: Glycogen storage disease due to liver phosphorylase kinase deficiency (ORPHA:264580, occasional)
- PHKB: Glycogen storage disease due to liver and muscle phosphorylase kinase deficiency (ORPHA:79240, occasional)
- PHKG1: Glycogen storage disease due to muscle phosphorylase kinase deficiency (ORPHA:715, occasional)
- PHKG2: Glycogen storage disease due to liver phosphorylase kinase deficiency (ORPHA:264580, occasional)
- PIGG: Early-onset epilepsy-intellectual disability-brain anomalies syndrome (ORPHA:488635, occasional)
- PINK1: Young-onset Parkinson disease (ORPHA:2828, occasional)
- PMP22: Hereditary neuropathy with liability to pressure palsies (ORPHA:640, occasional)
- PODXL: Young-onset Parkinson disease (ORPHA:2828, occasional)
- POLG: Autosomal dominant progressive external ophthalmoplegia (ORPHA:254892, very rare)
- POLG2: Autosomal dominant progressive external ophthalmoplegia (ORPHA:254892, very rare)
- POMT1: Congenital muscular dystrophy without intellectual disability (ORPHA:370980, frequent)
- PRKN: Young-onset Parkinson disease (ORPHA:2828, occasional)
- PRPH: Amyotrophic lateral sclerosis (ORPHA:803, frequent); amyotrophic lateral sclerosis type 1 (OMIM:105400)
- PSAP: Infantile Krabbe disease (ORPHA:206436, occasional)
- PUS7: intellectual developmental disorder with abnormal behavior, microcephaly, and short stature (OMIM:618342, 1/3)
- RNASEH1: progressive external ophthalmoplegia with mitochondrial DNA deletions, autosomal recessive 2 (OMIM:616479, 1/4)
- RRM2B: Autosomal dominant progressive external ophthalmoplegia (ORPHA:254892, very rare)
- RRP12: Bilateral striopallidodentate calcinosis (ORPHA:1980, occasional)
- RTN2: Autosomal dominant spastic paraplegia type 12 (ORPHA:100993, frequent)
- SCN4A: paramyotonia congenita of Von Eulenburg (OMIM:168300, 1/1); Hypokalemic periodic paralysis (ORPHA:681, occasional); Myotonia permanens (ORPHA:99735, very frequent); 1 more
- SH3TC2: Charcot-Marie-Tooth disease type 4C (ORPHA:99949, frequent)
- SLC12A1: Bartter disease type 1 (OMIM:601678)
- SLC12A3: Gitelman syndrome (OMIM:263800); Gitelman syndrome (ORPHA:358, occasional)
- SLC20A2: Bilateral striopallidodentate calcinosis (ORPHA:1980, occasional)
- SLC25A4 (solute carrier family 25 member 4): Autosomal dominant progressive external ophthalmoplegia (ORPHA:254892, very rare)
- SMN1: spinal muscular atrophy, type III (OMIM:253400, 1/2)
- SMN2: spinal muscular atrophy, type III (OMIM:253400, 1/2)
- SNCA: Hereditary late-onset Parkinson disease (ORPHA:411602, occasional); Young-onset Parkinson disease (ORPHA:2828, occasional)
- SOD1: Amyotrophic lateral sclerosis (ORPHA:803, frequent); amyotrophic lateral sclerosis type 1 (OMIM:105400)
- SQSTM1 (sequestosome 1): Amyotrophic lateral sclerosis (ORPHA:803, frequent)
- STIM1: Tubular aggregate myopathy (ORPHA:2593, very frequent); myopathy, tubular aggregate, 1 (OMIM:160565)
- STT3A: congenital disorder of glycosylation, type Iw, autosomal dominant (OMIM:619714, 7/16)
- STX16: Pseudohypoparathyroidism type 1B (ORPHA:94089, occasional)
- SVIL: myofibrillar myopathy 10 (OMIM:619040, 2/4)
- SYNJ1: Young-onset Parkinson disease (ORPHA:2828, occasional)
- TAF15: Amyotrophic lateral sclerosis (ORPHA:803, frequent)
- TARDBP: Amyotrophic lateral sclerosis (ORPHA:803, frequent)
- TBK1: Amyotrophic lateral sclerosis (ORPHA:803, frequent)
- TFG: hereditary motor and sensory neuropathy, Okinawa type (OMIM:604484)
- TRAPPC11: autosomal recessive limb-girdle muscular dystrophy type R18 (OMIM:615356, 2/8); TRAPPC11-related limb-girdle muscular dystrophy R18 (ORPHA:369840, frequent)
- TREM2 (triggering receptor expressed on myeloid cells 2): Amyotrophic lateral sclerosis (ORPHA:803, frequent)
- TRPM6: intestinal hypomagnesemia 1 (OMIM:602014)
- TRPM7: amyotrophic lateral sclerosis-parkinsonism-dementia complex (OMIM:105500)
- TWNK: Autosomal dominant progressive external ophthalmoplegia (ORPHA:254892, very rare)
- UBAP1: Autosomal dominant spastic paraplegia type 12 (ORPHA:100993, frequent)
- UBQLN2: Amyotrophic lateral sclerosis (ORPHA:803, frequent)
- UCHL1: Young-onset Parkinson disease (ORPHA:2828, occasional)
- UNC13A: Amyotrophic lateral sclerosis (ORPHA:803, frequent)
- VAPB: Autosomal dominant adult-onset proximal spinal muscular atrophy (ORPHA:209335, frequent); amyotrophic lateral sclerosis type 8 (OMIM:608627, 15/16); Amyotrophic lateral sclerosis (ORPHA:803, frequent); 1 more
- VCP: Autosomal dominant Charcot-Marie-Tooth disease type 2Y (ORPHA:435387, occasional); Adult-onset distal myopathy due to VCP mutation (ORPHA:329478, frequent); Amyotrophic lateral sclerosis (ORPHA:803, frequent)
- VPS13C: Young-onset Parkinson disease (ORPHA:2828, occasional)
- VPS35: Hereditary late-onset Parkinson disease (ORPHA:411602, occasional)
- WASHC5: Autosomal dominant spastic paraplegia type 8 (ORPHA:100989, frequent)
- XPR1: Bilateral striopallidodentate calcinosis (ORPHA:1980, occasional)

Genes in whose patients this phenotype was looked for and not seen (1):
- TUBA4A (tubulin alpha 4a): spastic ataxia 11, autosomal dominant (OMIM:621226, 0/12)

Further genes annotated to more specific terms (15):
PYGL, MLIP, LAMP2, PFKM, RYR1, LAMA2, PYGM, DPYS, ATP2A1, GARS1, SLC16A1, MPZ, PGAM2, REEP1, BSCL2
